Organism: Homo sapiens
Source: miEAA, GO Annotations indirect mature

microRNAs (90):
- hsa-miR-5197-5p
- hsa-miR-6767-3p
- hsa-miR-548d-3p
- hsa-miR-448
- hsa-miR-873-3p
- hsa-miR-6134
- hsa-miR-6715b-5p
- hsa-miR-3622b-5p
- hsa-miR-361-5p
- hsa-miR-3689d
- hsa-miR-6792-3p
- hsa-miR-3667-3p
- hsa-miR-4423-5p
- hsa-miR-3613-3p
- hsa-miR-4438
- hsa-miR-3622a-5p
- hsa-miR-373-5p
- hsa-miR-3135a
- hsa-miR-1-5p
- hsa-miR-193a-5p
- hsa-miR-7849-3p
- hsa-miR-6832-5p
- hsa-miR-6840-3p
- hsa-miR-3144-3p
- hsa-miR-1303
- hsa-miR-431-5p
- hsa-miR-4774-3p
- hsa-miR-5582-3p
- hsa-miR-372-5p
- hsa-miR-4735-5p
- hsa-miR-4781-3p
- hsa-miR-6893-5p
- hsa-miR-31-3p
- hsa-miR-616-5p
- hsa-miR-6800-3p
- hsa-miR-939-3p
- hsa-miR-548h-3p
- hsa-miR-193b-3p
- hsa-miR-7110-3p
- hsa-miR-661
- hsa-miR-4649-5p
- hsa-miR-377-5p
- hsa-miR-93-3p
- hsa-miR-153-3p
- hsa-miR-4463
- hsa-miR-92b-3p
- hsa-miR-6756-3p
- hsa-miR-6851-5p
- hsa-miR-6817-3p
- hsa-miR-6749-3p
- hsa-miR-7847-3p
- hsa-miR-6501-5p
- hsa-miR-516a-5p
- hsa-miR-4691-5p
- hsa-miR-4775
- hsa-miR-483-5p
- hsa-miR-6873-3p
- hsa-miR-590-3p
- hsa-miR-6868-3p
- hsa-miR-3074-3p
- hsa-miR-340-3p
- hsa-miR-6729-5p
- hsa-miR-3149
- hsa-miR-4486
- hsa-miR-371a-5p
- hsa-miR-548z
- hsa-miR-548bb-3p
- hsa-miR-4649-3p
- hsa-miR-4708-3p
- hsa-miR-5003-3p
- hsa-miR-940
- hsa-miR-4715-3p
- hsa-miR-6501-3p
- hsa-miR-1827
- hsa-miR-6827-3p
- hsa-miR-744-3p
- hsa-miR-665
- hsa-miR-130b-5p
- hsa-miR-4768-3p
- hsa-miR-4722-5p
- hsa-miR-371b-5p
- hsa-miR-92a-3p
- hsa-miR-6880-5p
- hsa-miR-7151-3p
- hsa-miR-548ac
- hsa-miR-4269
- hsa-miR-6808-5p
- hsa-miR-6086
- hsa-miR-1227-3p
- hsa-miR-6734-3p

microRNA set: tRNA-guanine transglycosylation (GO:0101030)
